regulation of interleukin-5 production
Homo sapiens, Gene Ontology annotations

Any process that modulates the frequency, rate, or extent of interleukin-5 production.

Identifier: GO:0032674
Synonyms: regulation of IL-5 production
Parent terms: is a regulation of cytokine production
Regulates: regulates interleukin-5 production
Child terms with annotated genes: negative regulation of interleukin-5 production (5); positive regulation of interleukin-5 production (14)
Aspect: biological process
Evidence codes: IDA direct assay

Shown not to apply (1):
- LGALS9 (galectin 9): involved in, IDA PMID:16116184

Further genes annotated to more specific terms (19):
- IFNL1 (interferon lambda 1)
- IL1RAP (interleukin 1 receptor accessory protein)
- RARA (retinoic acid receptor alpha)
- LILRB4 (leukocyte immunoglobulin like receptor B4)
- PRKCZ (protein kinase C zeta)
- TRAF3IP2 (TRAF3 interacting protein 2)
- PDE4D (phosphodiesterase 4D)
- TSLP (thymic stromal lymphopoietin)
- IL9 (interleukin 9)
- IFNA2 (interferon alpha 2)
- TNFRSF21 (TNF receptor superfamily member 21)
- IL33 (interleukin 33)
- CRLF2 (cytokine receptor like factor 2)
- LEF1 (lymphoid enhancer binding factor 1)
- IL17B (interleukin 17B)
- GATA3 (GATA binding protein 3)
- IL17RB (interleukin 17 receptor B)
- IL33R (interleukin 33 receptor)
- IL17RA (interleukin 17 receptor A)
